Organism: Homo sapiens
Source: Harmonizome dataset COMPARTMENTS Text-mining Protein Localization Evidence Scores
Set type: cellular component
Association: protein-cellular component associations from automated text-mining of biomedical literature
Measurement: association by text-mining

Genes (379):
TOMM40, VDAC1, TOMM20, BAX, HK1, VDAC2, MAOB, BCL2L1, MFN2, SAMM50, MAOA, VDAC3, CYB5A, CISD1, STAR, TSPO, TOMM7, TOMM5, MFN1, DNM1L, TIMM23, KMO, HK2, DIABLO, BCL2,
GDAP1, CYB5B, SYNJ2BP, MAVS, MFF, AIFM1, TOB1, GK, SUN1, ENDOG, TOMM22, BCL2L11, SYNE1, CPT1A, MARCHF5, TIMM50, HTRA2, RHOT1, PLSCR3, DBI, CASP3, CASP9, PPIF, MTX1, GPAM,
SYNE3, MGST1, APAF1, SUOX, MTX2, CASP8, MOCOS, HSP90AA1, LBR, ACBD3, RIGI, DNM1, TP53, USP30, DHFR, HSPA4, CISD2, IMMT, MTCH2, GIMAP5, BNIP3, CPT2, MTARC1, TOMM70, PKLR,
GPAT2, CHKB, TIMM17A, MTCH1, CPT1C, DNAH8, DECR1, OPA1, PKM, PARL, MTARC2, PRKN, QTRT2, NME4, TIMM10, PINK1, SIAH3, TOMM34, ANKS3, ERI1, TOMM40L, CKMT1B, NLRX1, GSTM2, MLXIP,
TIMM22, NME3, CYB5R3, AKAP1, CHCHD4, FIS1, EMD, MDH2, KRAS, MDH1, ABCB6, MRPL47, PPP2R5E, DNAJC11, TEX2, PLS3, THBS3, RNF185, ARMCX3, PLA2G4D, SOD2, GFER, BRI3BP, C1QTNF6, XIAP,
HCCS, PLA2G1B, ANKS6, NME2, TIMM9, CDS2, STARD4, SH3GLB1, BID, LTC4S, NEU4, SFXN1, TIMM8A, PRUNE2, INS, POMC, LEMD3, GDAP1L1, GHITM, OAT, IRF3, CKMT1A, SLC7A14, RHBDL1, RAB6B,
CELSR3, TIMM13, PDZD8, STARD7, CKMT2, ALOX5, ATAD3A, GOT2, HUWE1, BAD, CDSN, TRAK1, VPS39, FUNDC1, CASP2, TAFAZZIN, FAM162A, BCL2A1, MAN2A2, SCCPDH, DNAJB14, FGD4, TMEM109, QTRT1, HSPA8,
AKT1, GALNT2, GSTA3, GSTA4, GSTA2, GSTA1, PISD, CKB, NGF, ITPR3, SCYL2, IGF2BP3, ASPG, FKBP8, MGARP, ARL2, VCP, B4GALNT2, GLRX2, GGA2, DMPK, GATB, UGT2B28, GZMK, CYP11B2,
BAK1, PPP2R2B, CTPS1, LRPPRC, LMNA, ATP5PO, ESYT2, HTR6, PLEKHA1, ALB, STARD6, DYNLT4, GRK4, PCTP, APOE, DENR, TXNDC12, DNAJB12, BRWD1, G6PC1, ATP6V1D, CYB5R2, MX2, MB, CYP2E1,
ILF2, ACOT12, GZMB, ATCAY, RMDN3, CYB5R1, GAPDH, UPF3B, PUS3, FTL, PPIC, FTH1, HSPA1L, CDIPT, ANXA5, AK2, WSB1, PLA2G4C, HEPACAM, SEPTIN4, GCK, LRRK2, NT5E, KYAT1, SLC25A4,
ALOX5AP, RNF43, RNF5, OTC, SLC25A17, TM7SF2, SACK1H, COX4I1, FOSL2, ITPR1, BECN1, SLC25A1, STARD3, MGAM, YBX2, HSPA9, A4GALT, NMT1, HAO1, HAO2, RIPK4, TYRO3, PFN4, PFN2, ERVW-1,
PFN1, P4HB, TRAPPC2, PI4K2A, B3GAT2, NUP107, SLCO2A1, PITPNB, CBLIF, PITPNA, PLA2G5, NUP35, ANXA11, RAF1, COTL1, PLA2G4A, MAN2A1, SIL1, DHCR7, TOR1A, SLC37A4, DBNL, SLC35A2, UGT2B7, KIF5B,
RPN2, RTN4, NUP155, RPS6KB2, TACSTD2, AHCTF1, ANXA7, NUP93, UBE2G1, RTN1, FHOD1, EIF4A3, SULT2B1, REEP5, SEC62, BLNK, HMOX2, PDPN, CAMK2A, RAB3B, NUP133, RAP1GAP, ASPSCR1, LTB4R, SNCB,
MKNK1, SNCG, UBE2G2, GGA1, KLRC3, XPNPEP1, UPF1, RHOQ, USE1, PLCG1, WNK1, MACF1, LPO, THRSP, SCAP, DST, RRM2, UGT1A3, UGT1A6, ARHGEF7, OSBP, HAND1, UGT1A7, UGT1A10, HSPB1,
UGT1A4, UGT1A5, UGT1A8, ANXA2, YKT6, CD2, UGT1A9, RPH3A, HSD3B1, PARP1, GPX5, PIGL, WARS1, MVP, CKM, GPX4, STX3, CCR3, DNAJA2, BPIFA1, NUAK2, RALBP1, MRPS12, SYNJ2, LIAS,
KPTN, TNFSF10, ABCB8, GPX1

Gene set: organelle outer membrane
The outer, i.e. cytoplasm-facing in a cellular organelle, lipid bilayer of an organelle envelope. (Gene Ontology, GO_0031968)
